cellular response to granulocyte macrophage colony-stimulating factor stimulus
Canis lupus familiaris, Gene Ontology annotations

Any process that results in a change in state or activity of a cell (in terms of movement, secretion, enzyme production, gene expression, etc.) as a result of a granulocyte macrophage colony-stimulating factor stimulus.

Identifier: GO:0097011
Synonyms: cellular response to GM-CSF stimulus
Parent terms: is a cellular response to cytokine stimulus; is a response to granulocyte macrophage colony-stimulating factor
Aspect: biological process
Evidence codes: IEA electronic annotation

Genes annotated directly: involved in, IEA (6):
- ETV3 (ETS variant transcription factor 3)
- NPR2 (natriuretic peptide receptor 2)
- ZFP36L2 (ZFP36 ring finger protein like 2)
- CD4 (CD4 molecule)
- CSF2 (colony stimulating factor 2)
- ZFP36 (ZFP36 ring finger protein)
